Organism: Homo sapiens
Source: ChEA3 tissue library, fibroblast
Content: genes co-expressed with the factor in samples of this tissue

Co-expressed genes (300):
RPL26P9, FAHD2P1, PTGES3P4, CYP24A1, TRAPPC2P2, CASP5, RP11-132J14.3, ALG1L8P, BMS1P13, SPATA46, RP11-365D23.2, RP3-418A9.3, SFTPD, RFESDP1, RP11-584P21.4, AC004987.9, PFN1P11, TRAJ23, RP11-27I1.6, CTC-512J14.1, AC009474.1, RP11-576N17.4, RPL23AP50, AP001258.5, RP11-169K17.2,
ERMAP, RNF17, RPL23AP63, ATP5MGP4, LIG4, RAB5CP1, ADAM18, RP11-122L4.2, GOLGA6L16P, METTL24, AC005838.2, RP11-326C3.16, RP11-85D18.1, RP11-269G24.7, HMGB3P9, TUBA8, ACRV1, HMGB3P30, RP11-498D10.8, HMGB3P26, RP4-800M22.4, ZNF879, RP11-317G22.2, RP3-363L9.1, RP11-72B4.2,
FAM8A6P, RP11-2H8.4, LYPLA1P2, TIMM9P1, RP5-874C20.8, RP11-435F17.3, CLK2P1, FRAT1, CTD-2290P7.1, RP11-70F11.2, RP11-493L12.6, HNRNPA1P64, ATP5MFP3, RP11-744H18.1, CTD-2233C11.3, PRR13P1, EXOSC3P2, TAS2R20, AC074121.4, RP11-115C21.4, RPL23AP12, NRBF2P1, RP11-197P3.1, AC114737.3, DCAF4L1,
FERMT3, FRMD5, LINC02572, HSPE1P27, RPL34P21, AP5M1, AC007237.2, RP1-180M12.1, HARS2, ZNF30, ZNF586, RPL31P3, CRACD, TMEM14EP, PFN1P10, DDIAS, NDUFA9P1, FDPSP6, RP11-1021N1.1, RP4-728D4.3, WDR44, SLC17A4, RP11-344N17.9, RP11-271K11.5, TRPM7,
ZNF266, RP11-11C20.1, AKTIP, RP11-136C24.3, RP11-551L14.8, MSANTD2, BICRAL, FAM204CP, CHORDC2P, TRAC, OSTCP1, TLDC2, MORN1, FMO4, PLCL1, CH17-262O2.1, MEIOB, PYGO1, RP11-133N21.7, AGPAT1, COG6, RPL23AP28, SNX13, AC018892.9, ZFX,
FECH, RP11-44N12.4, MCC, GS1-531I17.2, PARP4P1, RPL30P12, MB21D2, SNCAIP, ABCA1, PAFAH2, ZNF230, HMGB1P14, AC108039.3, LRIG3, RUNX1T1, TMEM260, RP11-101P17.14, ANKRD30A, SLC38A4, RPL7P18, RP11-8H2.1, PALB2, RAET1G, NLRX1, USP40,
RFESD, GTF3C3, MTCO3P13, IQCB1, RP11-165N19.2, CTD-2046J7.1, FAHD2CP, RNF7P1, NLRP14, WHAMMP3, NBPF13P, POLR2B, ALDH1A1, ATG3P1, ASB7, ZNF700, AC007677.2, RP11-734C14.2, PPIEL, CTD-2021A8.3, RPL18P10, SLC25A14, SHMT1P1, TAS2R31, MTCO1P46,
RPL12P21, RP11-463D19.2, RP3-391O22.3, RP11-886H22.1, RHBDD1, RP1-309K20.6, LATS1, ADPRM, RP11-436J20.1, DUXA, SETP4, RP11-215P8.1, KIAA0825, RP5-875O13.6, RP11-79L9.2, RPL21P43, ZNF839P1, AQP11, ARB2A, BTAF1, RP11-525G12.1, COPS5P1, SEC13P1, TANC1, GTF2IP23,
CDK17, RP3-449O17.1, SLAIN2, ZBTB40, ZNF451, RNF14, VLDLR, DCAF6, EEF1DP7, HSPB1P1, RP5-1021I20.4, RP11-497K15.1, POTEM, BICC1, YTHDF3, CTD-2026D20.3, EIF4E3, PLD1, USP37, TIMM8AP1, AC019097.7, CCL7, RPSAP57, COX4I1P2, RP11-629B11.4,
AC093838.4, KLHL10, RP11-140L24.3, CTD-2021A8.2, STIM2, EGLN3P1, ARHGAP5, TTC8, NPIPB8, SETD7, SAP30L, GOLGA8Q, ATE1OSP, AC073410.1, LARP4, SETP8, FAM53A, CCT6A2P, RP11-673D15.8, RP5-1053E7.3, RP11-395M19.1, RPSAP24, TIGD6, URGCP, WDR41,
RPL21P133, PIN4P1, TAS2R43, MKRN6P, DUSP19, AC068134.10, TTLL11, SKIC3, ASNSD1, NRIP1, ATOSA, FBXW10B, ZNF438, ULBP2, LONRF1, CAB39, RP11-793H13.10, SLC4A4, RP11-34P13.16, NOAZFP, IFIT5, NACAP5, CCT6A3P, ATXN7L2, DNAJC13,
MRPL57P7, FOXO1, SLC67A1-AS, MAIP1, RBBP5, MYL12BP2, BMS1P7, ZFP37, USP16, GTF2IRD2P1, SMYD5, XX-FW81066F1.2, TACC1, SETDB1, OCLM, KIAA1755, PSME3IP1, METAP1D, RNF20, AP000705.8, AC107983.4, GAPDHP27, TNKS2, C18ORF21, RP11-1042B17.2

Transcription factor: ZNF132 (zinc finger protein 132)
